Gene list: MP_ABNORMAL_SYNAPTIC_BOUTON_MORPHOLOGY
Species: Mus musculus
Database: MSigDB 2026.2.Mm, Mammalian Phenotype Ontology
Description: any structural anomaly of the knoblike enlargements along the course of axons, or more commonly at the distal terminations of axons which are specialized for the release of neurotransmitters
Exact source: MP:0008571

Members (21):
Rnf13 Stmn2 Ldlr Lnx1 Mapt Ppfia3 Snph Slc1a4 C1qa Slc9a1 Synj1 Rapsn Chp1 Vapb Pla2g6 Trap1 Tmem184b Vps54 1600014C10Rik Klk8 Pcdha9
